Gene list: Eye_CT2_Muller glia
Species: Homo sapiens
Database: Harmonizome dataset HuBMAP ASCT+B Annotations
Link: http://purl.obolibrary.org/obo/CL_0000636
Set type: cell type
Association: gene-cell type associations from curated genetic association studies
Measurement: association by various assays and literature curation

Genes (9):
CRABP1, APOE, GFAP, DKK3, CLU, GLUL, RLBP1, CRYM, SLC1A3
